hsa-miR-296-3p
Homo sapiens, ENCORI (starBase), predicted sites supported by Argonaute CLIP-seq

Targets (1145):
ABHD17B, ABHD2, ABHD6, ABL2, ABLIM1, AC004922.1, AC008695.1, AC008770.2, AC008770.4, AC011511.4, AC020765.6, AC022415.2, AC132217.2, ACAT1, ACOT7, ACSL4, ACTR1B, ACTR2, ACVR1B, ADAM10, ADAM19, ADAMTS13, ADAP1, ADCY9, ADGRA2,
ADGRB2, ADGRL1, ADIPOR2, ADISSP, ADNP, ADO, ADRA2A, AFDN, AFF3, AFF4, AGO3, AGPAT3, AK4, AKAP11, AKT2, AKT3, AL121758.1, AMD1, AMOTL1, AMOTL2, ANKRD13A, ANKRD13B, ANKRD16, ANKRD28, ANKRD50,
ANKRD52, ANKS6, ANO6, ANTXR1, ANXA1, AP001931.1, AP001931.2, AP003108.2, AP2A1, APBB3, APC, APP, AQP3, AR, ARCN1, ARHGAP12, ARHGAP19, ARHGAP35, ARHGAP5, ARHGEF11, ARHGEF2, ARHGEF7, ARID1A, ARID2, ARL2BP,
ARL4C, ARPC1A, ARRB2, ARRDC3, ARRDC4, ASAH1, ASAP1, ASB1, ATF3, ATF7, ATF7IP, ATP11A, ATP13A3, ATP1A2, ATP2A2, ATP2B4, ATP6AP2, ATP6V1A, ATP6V1D, ATP9A, ATXN10, ATXN7, AXIN2, AXL, AZIN1,
B4GALT1, BACH1, BACH2, BAG1, BAZ2A, BBLN, BCAM, BCAT1, BCL2L2, BCL3, BCL9, BCOR, BEX3, BLOC1S1, BLTP2, BMPR2, BROX, BRWD1, BSN, BTF3, BTG2, BUB3, C11orf24, C11orf58, C6orf120,
C8orf33, CA8, CABLES1, CACNA1E, CALB2, CALD1, CALM1, CAMSAP2, CAPN15, CAPZA2, CARM1, CASC3, CAVIN2, CBFA2T2, CBX5, CBX6, CCDC82, CCDC9B, CCL22, CCND1, CCND2, CCND3, CCNL1, CCSER2, CD151,
CD34, CD44, CD59, CDC25B, CDC42, CDC42EP1, CDC73, CDH1, CDH13, CDH3, CDIP1, CDK12, CDK16, CDK19, CDK2AP1, CDK6, CDK8, CEBPD, CELF2, CEP170B, CEP43, CEP57, CERK, CERS2, CHDH,
CHEK1, CHERP, CHST12, CIAO1, CIPC, CLCN5, CLCN6, CLIP1, CLIP2, CLIP3, CLOCK, CLSTN3, CLTC, CMKLR1, CMTM3, CMTM6, CNEP1R1, CNOT11, CNP, CNPPD1, CNTNAP1, COG5, COL1A1, COL4A1, COL6A1,
COL6A2, COTL1, COX19, CPEB2, CPEB4, CPM, CPNE1, CREB3L2, CREBBP, CRKL, CSNK1G1, CTBP1, CTDSP2, CTDSPL, CTNNB1, CTNNBIP1, CTNND1, CTPS1, CTXN1, CUL4B, CXCL8, CYB5B, CYLD, CYP1B1, CYRIB,
DAB2, DACT3, DAG1, DAZAP2, DBF4B, DBNDD2, DBT, DCAF7, DCBLD1, DCLK1, DCP2, DCTN4, DCUN1D3, DDAH1, DDHD1, DDHD2, DDI2, DDX23, DDX6, DENND10, DENND6A, DERL1, DGKH, DGKI, DGLUCY,
DHCR24, DHX33, DIAPH1, DICER1, DKC1, DKK1, DLC1, DLG2, DLST, DMKN, DMWD, DNAJB12, DNAJB14, DNAJC10, DNAJC5, DNM2, DNPH1, DPYSL3, DSTYK, DUSP18, DUSP3, DUSP5, DUSP7, DVL3, DYNLT3,
E2F4, E2F7, ECT2, EDA2R, EDIL3, EEA1, EEF2K, EEIG1, EFCAB14, EFHD2, EFR3A, EIF1, EIF1AD, EIF2AK3, EIF2AK4, EIF2S1, EIF4G1, EIF5B, ELF4, ELN, EMSY, ENO2, ENOPH1, EP300, EPAS1,
EPB41L1, EPHA2, EPHA4, ERAP1, ERBIN, EREG, ERGIC1, ERGIC3, ERH, ERRFI1, ESAM, ESPL1, ESR1, ESYT1, ETF1, ETS1, EXTL2, FAM120A, FAM177A1, FAM220A, FAM222B, FAM43A, FBLN1, FBRS, FBXL20,
FBXO21, FBXO46, FBXW11, FBXW7, FCGR3A, FGD4, FGF2, FGFR1, FHIP2A, FHL1, FKBP15, FKBP1A, FLOT2, FMR1, FNDC3A, FNIP1, FOSL1, FOXJ2, FOXN2, FOXN3, FOXO1, FOXO3, FSCN1, FURIN, FUT4,
FUT9, FXYD5, FYCO1, FZD4, G3BP1, GAN, GART, GAS1, GAS2L1, GAS7, GATA2, GATAD2A, GATAD2B, GBA2, GCLC, GCOM1, GDAP1, GDF11, GDI1, GEMIN7, GIGYF1, GLCCI1, GLI3, GLIPR2, GLTP,
GNAS, GNG3, GNL3L, GNPTAB, GOLGA2, GOLM1, GORASP2, GOSR2, GPATCH2, GPATCH8, GPR161, GPSM1, GPX3, GRINA, GRK6, GTPBP2, GTSE1, GTSF1, H2AX, H2AZ2, H2BC11, H2BC21, H3-3B, HACD2, HACD3,
HAND1, HAS3, HDGF, HDLBP, HEG1, HGH1, HIC2, HILPDA, HMGA1, HMGCR, HMGCS1, HMMR, HMOX1, HNRNPA1, HNRNPA2B1, HNRNPA3, HNRNPUL1, HOOK3, HOXA13, HOXB7, HOXC10, HP1BP3, HPCAL1, HPS5, HSBP1,
HSD17B12, HSPB6, HSPB7, HSPB8, HSPG2, HYAL2, HYCC2, IARS2, IBA57, ICAM1, IGF2, IGF2BP1, IGF2BP3, IGF2R, IGFBP5, IGLC3, IL13RA1, IL2RB, IL6ST, ILRUN, ING4, INHBB, INPP5E, INS-IGF2, INSIG1,
IP6K2, IQGAP1, IREB2, IRF9, IRS2, ISG20L2, ITGA5, ITGB3, ITGB8, ITM2A, ITM2C, ITPKB, JADE2, JAM3, JDP2, JPH1, JTB, KAT6A, KCNAB2, KCTD1, KCTD20, KCTD21, KDM2A, KDM4B, KDM5C,
KDM6B, KEAP1, KIF11, KIF3A, KIF3B, KLF12, KLF3, KLHL23, KLHL42, KLHL6, KMT2A, KMT2C, KMT2D, KPNA1, KPNA6, KREMEN1, KXD1, LACTB2, LARP1, LDB3, LDLR, LETMD1, LGR4, LIFR, LIMA1,
LIMD1, LIMK1, LIMS1, LIN28B, LIN7C, LITAF, LMF2, LMLN, LNPEP, LOXL2, LPAR1, LPIN2, LRATD1, LRRC17, LRRC40, LRRC58, LRRC59, LRRFIP1, LRSAM1, LSM11, LTN1, LYSMD1, MACF1, MACROH2A1, MAFF,
MAGT1, MAP1B, MAP2K4, MAP3K1, MAP3K3, MAP7D1, MAPK1IP1L, MARCHF6, MARCHF7, MARF1, MATR3, MAU2, MAZ, MBD6, MBNL1, MBP, MBTPS1, MCM7, MDM2, MED13, MED14, MEX3A, MFAP3, MFN2, MFSD12,
MIEF2, MIMS1, MINDY2, MINK1, MKLN1, MKX, MLXIP, MMP2, MMS22L, MN1, MNT, MPV17, MRFAP1, MRPL19, MRPS21, MRPS25, MRPS34, MRTFB, MSH2, MSL2, MSN, MSX2, MT2A, MTMR3, MTMR9,
MTPN, MTSS1, MTURN, MTUS1, MVB12A, MXI1, MYC, MYCBP2, MYNN, MYPOP, MYSM1, NAA20, NAA40, NAB2, NADK2, NAGPA, NANP, NAP1L1, NAV2, NBL1, NCOA1, NCR3LG1, NDUFS1, NEBL, NECAB1,
NECAB3, NECTIN1, NEDD4L, NEMP1, NEO1, NETO2, NF1, NF2, NFASC, NFAT5, NFIX, NFYA, NID1, NIPA1, NIPAL3, NIPSNAP1, NKTR, NLGN2, NME1, NME1-NME2, NOLC1, NONO, NOTCH1, NOTCH2, NOTCH3,
NOXA1, NPPB, NR1D1, NR2F2, NREP, NRP2, NRXN3, NSD1, NSD2, NT5DC3, NUCB1, NUCLEOLIN, NUFIP2, NUP153, NUP160, NUP98, NUPR1, NUS1, NXPH4, OAS2, OAS3, OGA, OLR1, ONECUT2, OPA1,
OSGEPL1, OSTC, OXA1L, OXSR1, P3H3, PABIR2, PACS1, PAFAH1B1, PARP14, PBRM1, PCSK6, PDCD6IP, PDE4D, PDE4DIP, PDLIM7, PDP1, PDPK1, PDXP, PEAK1, PEG10, PEX19, PFAS, PFN2, PGAM1, PGK1,
PHACTR4, PHAF1, PHF12, PHF13, PHF19, PHLDA1, PHLDB1, PHLDB2, PHLPP2, PIK3R1, PIK3R3, PIKFYVE, PIM1, PIM3, PITPNA, PKM, PLAGL2, PLAT, PLCL1, PLEC, PLEKHA8, PLEKHB2, PLP2, PLS3, PLSCR4,
PLXNA1, PLXNC1, PNMA2, PNPO, PNRC2, PODXL, POGZ, POLDIP3, POLR2M, POM121C, POU2F2, POU4F1, PPARGC1B, PPAT, PPFIBP1, PPP1R12B, PPP1R15B, PPP1R2, PPP1R8, PPP1R9B, PPP4C, PRCC, PRELID3B, PREX1, PRNP,
PRPF8, PRPS2, PRSS23, PRUNE1, PSAP, PSMD1, PSME3, PSRC1, PTAR1, PTCD1, PTGDS, PTK2, PTP4A2, PTPN11, PTPN12, PTPN14, PTPN2, PTPN21, PTPRF, PTTG1IP, PURB, PXN, QARS1, QKI, QSOX2,
R3HDM1, RAB10, RAB14, RAB31, RAB3GAP1, RAB3GAP2, RAB5C, RAB7A, RACGAP1, RAD21, RALBP1, RALGAPA1, RANGAP1, RAPGEF2, RAPGEF6, RAPH1, RASEF, RASGRP3, RAVER1, RBBP4, RBM23, RBM25, RBM33, RBMS1, RBMS2,
RBPJ, RCBTB1, RCC1, REEP4, RELL1, RERE, RFFL, RFLNB, RFWD3, RFX3, RGS3, RGS5, RHOBTB3, RICTOR, RIN2, RIOX1, RMND5A, RNF138, RNF157, RNF2, RNF216, RNF38, RNPS1, RORC, RPL15,
RPL8, RPRD1A, RPRD2, RPS6KA2, RRAGD, RRAS, RRAS2, RRP15, RTCB, RTKN, RTL10, RUFY3, RUNDC1, RUSF1, RYR2, SACS, SAMD8, SAP18, SBK1, SCAMP3, SCARB2, SCD, SCD5, SCML1, SCOC,
SCRN1, SDC2, SDHAF2, SEC16A, SEC31A, SEL1L, SELENOH, SELENON, SENP2, SENP5, SEPTIN11, SEPTIN7, SERBP1, SERF2, SERPINB9, SERPINE2, SETD2, SETX, SGCB, SH3BP4, SH3BP5, SH3GLB1, SH3PXD2A, SHC1, SHKBP1,
SHOC2, SIAH2, SIK1, SIK2, SIPA1L2, SIRPA, SKAP2, SLAIN2, SLBP, SLC16A6, SLC17A9, SLC25A23, SLC25A25, SLC25A44, SLC27A4, SLC29A2, SLC2A1, SLC2A3, SLC2A4, SLC2A4RG, SLC38A1, SLC38A12, SLC38A2, SLC39A9, SLC41A3,
SLC44A2, SLC45A3, SLC4A3, SLC50A1, SLC7A2, SLIT1, SMAD5, SMARCC1, SMC2, SMG1, SMPD1, SMS, SMURF2, SNAI1, SNAPC5, SNIP1, SNRNP27, SNRNP70, SNTA1, SNTB2, SNW1, SNX30, SNX8, SOCS4, SOCS6,
SOD2, SOX9, SP1, SPARC, SPATA33, SPIB, SPIN1, SPINT1, SPOCK1, SPOP, SPOPL, SPRED2, SPRYD3, SPTBN1, SREK1IP1, SRPRB, SRRM4, SRSF1, SRSF11, SRXN1, SSX2IP, STAG2, STARD3NL, STAT3, STAU1,
STAU2, STEAP2, STK24, STK3, STK38, STK39, STK4, STOM, STRN3, STRN4, STT3B, STX17, STXBP1, STXBP5, SUGP2, SULF2, SURF6, SUV39H1, SV2A, SYNJ2BP, SYS1, SYS1-DBNDD2, SYT17, TAF15, TAF8,
TARDBP, TBC1D15, TBC1D16, TBC1D22B, TBC1D2B, TCERG1, TCF12, TENT4A, TENT4B, TENT5C, TFAP2A, TFAP2C, TFE3, TFRC, TGIF1, THRB, TIGAR, TIMM50, TIRAP, TJAP1, TLE5, TM9SF4, TMED10, TMED5, TMEM100,
TMEM109, TMEM14B, TMEM243, TMEM245, TMEM250, TMEM41A, TMPPE, TNFAIP1, TNFAIP8, TNFRSF10B, TNFRSF21, TNIP1, TNPO1, TNPO2, TNRC6B, TOLLIP, TOP1, TOR1B, TOR2A, TP53, TP53INP2, TPD52L2, TPGS2, TPM3, TPP1,
TRAF4, TRAM2, TRIM14, TRIM25, TRIM34, TRIM4, TRIM41, TRIM6-TRIM34, TRIO, TRIP12, TRMT112, TRPC1, TSC22D3, TSPAN6, TSPYL1, TTC3, TTC9C, TTL, TUB, TUBB6, TULP3, TYMS, UBA2, UBE2E2, UBE2Q1,
UBE2R2, UBN2, UBTF, UBXN7, UFM1, UHMK1, ULK1, UNKL, USP24, USP25, USP31, USP45, USP9X, VAC14, VAMP2, VAMP3, VANGL1, VAV2, VAV3, VDAC1, VEZF1, VEZT, VGLL3, VLDLR, VMP1,
VTA1, WAC, WASL, WBP2, WDR1, WDR44, WSB1, XIAP, XPO7, XRCC5, XYLB, YES1, YOD1, YTHDF3, YWHAB, YWHAZ, YY1AP1, Z83844.2, ZBED3, ZBTB4, ZBTB44, ZBTB7A, ZCCHC14, ZCCHC24, ZDHHC9,
ZFHX3, ZFHX4, ZFP36, ZFP36L1, ZFP36L2, ZFP90, ZFP91, ZFYVE26, ZHX1, ZKSCAN8, ZMAT3, ZMYND8, ZNF106, ZNF107, ZNF117, ZNF12, ZNF124, ZNF138, ZNF141, ZNF148, ZNF253, ZNF254, ZNF257, ZNF266, ZNF267,
ZNF268, ZNF273, ZNF275, ZNF3, ZNF317, ZNF33A, ZNF33B, ZNF37A, ZNF385A, ZNF394, ZNF416, ZNF429, ZNF439, ZNF468, ZNF493, ZNF506, ZNF561, ZNF562, ZNF609, ZNF621, ZNF626, ZNF627, ZNF629, ZNF652, ZNF655,
ZNF664, ZNF669, ZNF680, ZNF700, ZNF708, ZNF714, ZNF730, ZNF732, ZNF737, ZNF740, ZNF780B, ZNF782, ZNF791, ZNF844, ZNF865, ZNF91, ZNF92, ZNRF3, ZSCAN9, ZWILCH
